ZNF80 (zinc finger protein 80)
Homo sapiens, ChEA3 tissue library, brain

Content: genes co-expressed with the factor in samples of this tissue

Co-expressed genes (300):
DEFB118, CRYGB, GAGE12B, CTB-88F18.3, AC007228.8, TRIM51HP, SLC13A2, SRD5A2, TAS2R16, RP11-3K24.2, AGGF1P3, RP11-659G9.1, RP11-159H10.4, PRDX3P2, RP3-355L5.3, TTL, RP3-469D22.1, USB1, SIGLEC16, PPIAL4C, HMGB1P27, RPL21P6, GOLGA6D, ZNF32, RPL31P41,
RP11-61D1.3, KRT20, CBX1P5, RNF152P1, GYS2, BNIP3P36, RP11-343C2.10, TPTE2P4, CDC42P1, CLEC1A, PPIAL4A, KRT18P10, RP11-348H3.2, UTP4, HMGN2P39, SUB1P1, MED28P8, AC144568.4, CH507-152C13.4, RP1-48J14.1, PRDX2P1, SIGLEC1, RP11-757H14.2, RP11-439L8.2, RP11-218E15.1,
CA3, CDCA4P4, RSPH6A, PGAM4, CILP2, HNRNPA1L2, RP1-199J3.5, RP11-1E11.1, DNM1P51, RP11-27M5.1, PALM2AKAP2, SAPCD2P1, TPI1P2, MTCYBP28, RP11-18B16.1, ZNF589, SNRPEP4, AC009065.1, ILF2P1, STYXL2, SNX18P1Y, RP11-382M14.1, VAMP3, TAS2R38, HNRNPCP4,
RP11-435P24.2, GS1-124K5.12, GHDC, ABCA1, RP11-399L7.3, CBY3, PIP5K1P1, SVIL2P, OR2D2, SZT2, SAR1A, RPL35AP32, STIP1, C6orf163, RRM2B, AC005042.2, GAPDHP40, NPM1P51, IDH3G, LDHAL6B, GNG8, PSMD13, PLA2G12B, LSM12, RP11-175P13.3,
AC007041.2, C14orf119, RP11-114H24.2, RPL7P22, ABC7-42391500H16.4, TUBBP2, XXYAC-YRM2136_A.2, FCGR1CP, TRAV2, ACTL11P, XXBAC-B562F10.12, KRT17P4, GREP1, AC121251.1, RP11-927P21.4, GXYLT1P2, SHH, TUSC1, PEX39, RFPL4AP6, AC005336.5, HSPA8P3, AL590762.10, FLVCR1, RP11-430K21.2,
FAM24B, AP002884.2, RP11-90H3.2, RP11-577H5.5, EIF1P5, FIG4, AC007326.12, CPA6, RP11-346J10.2, RP11-415D17.1, PMCH, U40455.1, LPIN2, GARIN1B, CKMT2, PSMA2P2, GUSBP1, HMGB1P1, RP11-550A18.1, ZFHX4, ANKRD30BP1, ASNSP1, NPM1P13, TCHHL1, HNRNPA1P2,
SUMO2P6, EEF1A1P25, TPI1P1, C9orf72, STRN3, SESN3, HSPA8P15, PARPBP, IZUMO1, CPNE1, EVC2, RP3-486I3.4, FAM156A, AC008746.5, C22orf15, VN1R51P, SFMBT2, AC008074.1, PTPRCAP, RP11-513D4.3, RP1-21O18.3, BORCS8-MEF2B, C12orf71, DHPS, GCH1,
CTD-2061E19.1, RP11-580P21.1, SAR1B, HELB, DPYSL2, ATP5PB, GLUD1P9, LSM3P2, DEFB135, HEPHL1, LOXHD1, RPL12P8, AC007253.1, TUBB2BP1, CASQ2, NUDT16L2P, NEK1, AC079741.2, SPDYE15, GJC3, RP11-115P21.1, RP11-294O2.1, ZNF597, ZNF253, MLANA,
AC011295.1, RP11-187C18.3, RP11-95I19.1, AC002400.1, VTI1BP4, RPS3P6, AC021106.1, KLF7, SNX14, RP11-173A6.2, RPL7P57, AP001052.1, RP11-21I4.3, RDH16, RP11-1198D22.1, RP1-52D1.1, B3GAT3P1, RPA4, EEF1A1P8, FAM76A, CTD-3006G17.2, NEDD8, CYB561D2, DNAH1, SLC25A14,
TADA1, SNRPCP2, RP11-57G10.1, PTPN3, XXBAC-BPG32J3.20, TERF2, AL023806.1, ADK, GARIN1A, RP11-73E6.2, THOC1, TUBBP1, SPAG16, SUMF1, ENGASE, GAPDHP15, PGPEP1L, KRT18P41, SHC4, MAGEC3, CRIPTOP5, CRISP1, DPPA5P1, KANSL1L, RP11-472I20.6,
ATP5F1AP3, TMSB4Y, BBS1, TPT1P7, RP11-1134I14.2, PPIEL, RAB23, RP11-452K12.6, SPATA1, SRP9P1, RP11-550I15.1, RXFP2, RNF103-CHMP3, RP11-212F11.1, RP11-1415C14.3, CSE1L, ZNF709, TUBG1, AC005779.2, GAPDHP21, SPDYE8, RP11-44F14.4, ATP8A2P2, TMEM209, AK4P4,
UBIAD1, RP11-308D16.2, CKS1BP3, EEF1B2P3, NECTIN4-AS1, UPK2, FUT3, MELTF, RPL21P134, ZNF417, NLRP9P1, RP5-1147A1.1, UTS2B, BEND5, OTOR, RPS3AP32, RP11-815J4.6, HNRNPCP8, IL1RAPL2, SLC17A1, CALHM6, RP11-453N18.1, PRDM5, AP004289.1, RP11-404P21.8
